Set: Cardiomyopathy dilated with conduction defect type 1
Species: Homo sapiens
Database: Enrichr library Rare Diseases AutoRIF Gene Lists
Set type: genes associated with a disease
Resource: https://amp.pharm.mssm.edu/geneshot/

Genes (45):
- ACE (angiotensin I converting enzyme)
- ADRB1 (adrenoceptor beta 1)
- APCS (amyloid P component, serum)
- CACNA1C (calcium voltage-gated channel subunit alpha1 C)
- CAD (carbamoyl-phosphate synthetase 2, aspartate transcarbamylase, and dihydroorotase)
- CAST (calpastatin)
- CAV1 (caveolin 1)
- CELF1 (CUGBP Elav-like family member 1)
- CHAT (choline O-acetyltransferase)
- DMD (dystrophin)
- DMPK (DM1 protein kinase)
- FBN1 (fibrillin 1)
- GJA1 (gap junction protein alpha 1)
- HCN4 (hyperpolarization activated cyclic nucleotide gated potassium channel 4)
- IGF1R (insulin like growth factor 1 receptor)
- INS (insulin)
- KCNH1 (potassium voltage-gated channel subfamily H member 1)
- KCNH2 (potassium voltage-gated channel subfamily H member 2)
- KCNJ10 (potassium inwardly rectifying channel subfamily J member 10)
- KCNQ1 (potassium voltage-gated channel subfamily Q member 1)
- KL (klotho)
- LAMB3 (laminin subunit beta 3)
- LAMP2 (lysosome associated membrane protein 2)
- LDB3 (LIM domain binding 3)
- LMNA (lamin A/C)
- MAL (mal, T cell differentiation protein (MAL blood group))
- MUC1 (mucin 1, cell surface associated)
- MYBPC3 (myosin binding protein C3)
- NAV1 (neuron navigator 1)
- NODAL (nodal growth differentiation factor)
- PKP4 (plakophilin 4)
- PPP2R5A (protein phosphatase 2 regulatory subunit B'alpha)
- PTS (6-pyruvoyltetrahydropterin synthase)
- RAN (RAN, member RAS oncogene family)
- RYR1 (ryanodine receptor 1)
- RYR2 (ryanodine receptor 2)
- RYR3 (ryanodine receptor 3)
- SCD (stearoyl-CoA desaturase)
- SCN5A (sodium voltage-gated channel alpha subunit 5)
- TAFAZZIN (tafazzin, phospholipid-lysophospholipid transacylase)
- TMPO (thymopoietin)
- TNNI3K (TNNI3 interacting kinase)
- TNNT2 (troponin T2, cardiac type)
- TPM3 (tropomyosin 3)
- TTN (titin)
